ST14
Homo sapiens, Harmonizome dataset Pathway Commons Protein-Protein Interactions

suppression of tumorigenicity 14 (colon carcinoma). The protein encoded by this gene is an epithelial-derived, integral membrane serine protease. This protease forms a complex with the Kunitz-type serine protease inhibitor, HAI-1, and is found to be activated by sphingosine 1-phosphate. This protease has been shown to cleave and activate hepatocyte growth factor/scattering factor, and urokinase plasminogen activator, which suggest the function of this protease as an epithelial membrane activator for other proteases and latent growth factors. The expression of this protease has been associated with breast, colon, prostate, and ovarian tumors, which implicates its role in cancer invasion, and metastasis. [provided by RefSeq, Jul 2008] (NCBI Entrez Gene Database, 6768)

Link: http://www.ncbi.nlm.nih.gov/gene/6768
Set type: interacting protein
Association: protein-protein associations from low-throughput or high-throughput protein-protein interaction data
Measurement: association by data aggregation

Genes (10):
CDCP1 F2RL1 HGF IGFBP7 MYC PDGFC PLAU RGS16 SPINT1 UBC
